GO term: carotenoid dioxygenase activity
Species: Macaca mulatta
Database: Gene Ontology annotations
Description: Catalysis of the oxidative cleavage of carotenoids.
Identifier: GO:0010436
Parent terms: is a oxidoreductase activity, acting on single donors with incorporation of molecular oxygen, incorporation of two atoms of oxygen
Aspect: molecular function
Evidence codes: IBA biological aspect of ancestor

Genes annotated directly (2):
- BCO1 (beta-carotene oxygenase 1): enables, IBA
- BCO2 (beta-carotene oxygenase 2): enables, IBA
